Phenotype: decreased Glc1Man9GlcNAc level
Species: Schizosaccharomyces pombe
Database: PomBase single-locus phenotype annotations
Description: A cell phenotype observed in the vegetative growth phase of the life cycle in which the amount of Glc1Man9GlcNAc2 measured in a cell is lower than normal. Glc1Man9GlcNAc2 is an N-glycan that is involved in post-translational modification of proteins, and consists of a branched ten-membered mannooligosaccharide containing one D-glucose residue, nine D-mannosyl residues and two N-acetylglucosamine residues.
Identifier: FYPO:0001212
Synonyms: decreased cellular Glc1Man9GlcNAc level; decreased Glc1Man9GlcNAc level during vegetative growth; decreased Glc1Man9GlcNAc2 level; reduced Glc1Man9GlcNAc level
Parent terms: is a decreased polysaccharide level during vegetative growth

Genes whose perturbation gives this phenotype (1):
- alg6 (glucosyltransferase Alg6): alg6delta (deletion, Chromatography) PMID:9813085
